Transcription factor: TWIST2 (twist family bHLH transcription factor 2)
Species: Homo sapiens
Database: ChEA3 tissue library, prostate
Content: genes co-expressed with the factor in samples of this tissue

Co-expressed genes (300):
CAVIN1, TUBB6, RAB34, AMOTL2, TRIP6, ETV5, FOXD1, EHD2, FNDC4, RP11-989E6.13, ARPC2, SHC1, SLC35F3, TTC7A, KIRREL1, CNN2, ANXA3, CAPG, GALNT14, C19orf33, PPP1R18, UPP1, COTL1, TGFBR2, MISP,
ANXA2, FAHD2B, SLC35G2, INKA1, GNAI2, ARL6IP6, S100A10, CYP26B1, BNC1, RAB11FIP5, RP11-686D22.3, C8orf58, ASB1, GPC1, FSTL3, SLC75A1, PALM2AKAP2, EVC2, SYDE1, ADCY3, ARPC1B, SEPTIN10, FJX1, EMP3, RGS20,
KRTAP2-3, PHF19, DBNDD2, MARCHF4, S100A13, SCRN1, RTN4, MGLL, S100A16, LY6K, SNX24, AKR1B1, VIM, DMKN, NUAK2, RUSC2, ACSL4, SMYD5, ELF4, DEPDC7, TOR4A, RTKN, PRSS12, ITGB1BP1, NT5E,
TPBG, LOXL3, MB21D2, CHIC2, OSBPL3, WDR54, MCUB, CAV2, AFAP1L1, IKBIP, SFN, CRIM1, CERCAM, ANXA5, CTD-2179L22.1, C1GALT1C1L, ZIC4, MELTF, IRX1, CAV1, INF2, DOK1, AC009237.17, AC009238.7, AL161905.1,
TRPC1, PGAP4, FAM167A, ERLIN1, LGALS1, RIN1, PLP2, FBXO17, MATN3, FXYD5, AJUBA, TUBB2A, ZIC1, ANKRD33B, FKBP1B, UBASH3B, NAGS, DPP9, EXT1, DRC11, FSCN1, SH2D5, SDC1, LAMB3, YWHAH,
TMEM256-PLSCR3, BTG4, DGUOK, NMI, NXN, HRH1, PROSER2, AXL, ZNF574, TNFRSF12A, NAB2, TSPAN4, KCNJ5-AS1, S100A11, RP9P, RGS19, RP11-641C17.1, IER3, TNIP2, VEGFC, EIF6, ARHGAP23, MOGS, SH3KBP1, AKIRIN2,
WDR1, PCGF1, STAT4, STK24, ENTPD3, TGFA, SEMA4B, ZFAND2B, SERPINE2, SPHK1, IER5, UGP2, FKBP9, PDLIM1, GJB3, RPL5P8, PYGL, RHOG, AGPAT2, WWC2, FHL2, FGF2, TLR6, NRM, EFHD2,
MED15, PI4K2A, RP9, CHST13, RP11-480I12.2, MST1R, EPAS1, GPS2P1, ABCG2, AVPI1, TTC31, KRT8P48, SERPINB8, SLC39A1, GLI2, CMTM3, AC104076.2, TNFRSF1A, CDKL2, GSDME, CAPN2, QPCT, CHRNB1, MAP7D3, HOXD9,
KIF3C, PPP1R14BP2, TAX1BP3, DOK7, RNF212, TRNP1, BICD2, PRTFDC1, NRROS, PLIN3, PKLR, CYS1, MXRA7, TMEM40, MED10, PDLIM2, C2orf42, GPX3, RASSF1, DSE, GLRB, VDAC1P10, TMLHE, ACTBP2, C8orf88,
RP1-186E20.1, MICALL1, AUP1, UBE2HP1, IKBKE, HMGA1, TAP2, B3GNT2, STING1, PROCR, AC098614.2, PXDC1, TENT4A, TNIP1, LSM6, SLC10A4, EPHA2, TUBB3, ITGA3, PRKCQ, PLEK2, FAM89A, RP11-85G20.2, ADPRH, PPARD,
SMOX, RFTN1, CLIP4, PPP4R1, MARVELD1, MED20, HS6ST1P1, RP4-791C19.1, POPDC3, IL18, CDH3, RP13-228J13.5, PRSS42P, AIFM2, CYP2S1, EVA1A, STK17A, INPP5D, STK10, SOX15, TMEFF1, SHOX2, TP53I3, OSBPL6, HSP90AB3P,
GKN1, PVR, ANXA2R, MSH2, FAHD2CP, SERPINH1P1, CARD10, PDCD1LG2, AP3B1, FOXE1, VAX2, PFKP, CLTB, ADAMTSL5, INPP1, LOXL2, ARL4C, PCBP1, SCEL, MSANTD3, PLCD3, STEAP3, PRMT1P1, CLPTM1, MDFI
